Organism: Sus scrofa
Source: Gene Ontology annotations
Aspect: molecular function
Evidence codes: IEA electronic annotation

Genes annotated directly (1):
- TRIM28 (tripartite motif containing 28): enables, IEA

GO term: Krueppel-associated box domain binding
Binding to a Krueppel-associated box (KRAB) domain of a protein. The approximately 75 amino acid KRAB domain is enriched in charged amino acids, and is found in the N-terminal regions of many zinc finger-containing transcription factors.
Identifier: GO:0035851
Synonyms: KRAB domain binding; Krueppel-associated box binding
Parent terms: is a protein domain specific binding
